# Stk32b

Organism: Mus musculus
Source: miEAA, miRTarBase mature

microRNAs (4):
- mmu-miR-3113-5p
- mmu-miR-378a-3p
- mmu-miR-871-3p
- mmu-miR-1938
